Organism: Homo sapiens
Source: miEAA, GO Annotations indirect mature

microRNAs (274):
hsa-miR-3672, hsa-miR-324-5p, hsa-miR-548d-3p, hsa-miR-302a-5p, hsa-miR-21-5p, hsa-miR-4421, hsa-miR-3065-5p, hsa-miR-5194, hsa-miR-767-5p, hsa-miR-548ah-3p, hsa-miR-340-5p, hsa-miR-6819-5p, hsa-miR-199a-5p, hsa-miR-4299, hsa-miR-3163, hsa-miR-6852-5p, hsa-miR-379-5p, hsa-miR-1231, hsa-miR-548am-3p, hsa-miR-3153, hsa-miR-6748-3p, hsa-miR-3907, hsa-miR-342-5p, hsa-miR-6773-3p, hsa-miR-873-3p,
hsa-miR-6797-5p, hsa-miR-3187-5p, hsa-miR-4803, hsa-miR-8485, hsa-miR-8063, hsa-miR-27a-3p, hsa-miR-4802-3p, hsa-miR-6832-3p, hsa-miR-3154, hsa-miR-421, hsa-miR-490-3p, hsa-miR-670-3p, hsa-miR-1468-3p, hsa-miR-105-5p, hsa-miR-320b, hsa-miR-632, hsa-miR-3120-5p, hsa-miR-570-3p, hsa-miR-577, hsa-miR-6890-5p, hsa-miR-548h-3p, hsa-miR-7853-5p, hsa-miR-5189-5p, hsa-miR-6750-5p, hsa-miR-18a-5p,
hsa-miR-186-3p, hsa-miR-210-3p, hsa-miR-208b-5p, hsa-miR-6739-5p, hsa-miR-4324, hsa-miR-4288, hsa-miR-5699-3p, hsa-miR-610, hsa-miR-649, hsa-miR-4646-5p, hsa-miR-548f-5p, hsa-miR-130a-3p, hsa-miR-4522, hsa-miR-561-3p, hsa-miR-6822-5p, hsa-miR-128-3p, hsa-miR-31-3p, hsa-miR-4480, hsa-miR-550a-3p, hsa-miR-520h, hsa-miR-19a-3p, hsa-miR-20a-5p, hsa-miR-9-5p, hsa-miR-3609, hsa-miR-100-5p,
hsa-miR-181a-5p, hsa-miR-548v, hsa-miR-548at-5p, hsa-miR-3927-3p, hsa-miR-5011-5p, hsa-miR-200c-5p, hsa-miR-216a-3p, hsa-miR-548x-5p, hsa-miR-34a-5p, hsa-miR-548ae-3p, hsa-miR-548ac, hsa-miR-8059, hsa-miR-548m, hsa-let-7d-5p, hsa-miR-6795-3p, hsa-miR-6864-3p, hsa-miR-6860, hsa-miR-30c-1-3p, hsa-miR-19b-3p, hsa-miR-6888-3p, hsa-miR-4643, hsa-miR-486-5p, hsa-miR-3156-5p, hsa-miR-578, hsa-miR-367-5p,
hsa-miR-548bb-3p, hsa-let-7b-5p, hsa-miR-6830-5p, hsa-miR-1185-1-3p, hsa-miR-6747-5p, hsa-miR-27b-5p, hsa-miR-101-3p, hsa-miR-92b-3p, hsa-miR-17-3p, hsa-miR-195-3p, hsa-miR-1229-3p, hsa-miR-3148, hsa-miR-520g-3p, hsa-miR-760, hsa-miR-212-3p, hsa-miR-511-3p, hsa-miR-22-3p, hsa-miR-6507-3p, hsa-miR-548z, hsa-miR-608, hsa-miR-196a-3p, hsa-miR-4418, hsa-miR-455-3p, hsa-miR-1914-3p, hsa-miR-4668-5p,
hsa-miR-145-5p, hsa-miR-190a-3p, hsa-miR-1277-5p, hsa-miR-208a-5p, hsa-miR-548av-3p, hsa-miR-33a-5p, hsa-miR-512-5p, hsa-miR-1185-2-3p, hsa-miR-1283, hsa-miR-544b, hsa-miR-651-3p, hsa-miR-526b-5p, hsa-miR-135b-5p, hsa-miR-140-5p, hsa-miR-197-3p, hsa-miR-6826-3p, hsa-miR-3200-3p, hsa-miR-4456, hsa-miR-3529-5p, hsa-miR-6737-5p, hsa-miR-6821-5p, hsa-miR-1181, hsa-miR-497-3p, hsa-miR-335-5p, hsa-miR-1284,
hsa-miR-3620-3p, hsa-miR-548at-3p, hsa-miR-548aq-3p, hsa-miR-6783-3p, hsa-miR-6882-3p, hsa-miR-6879-3p, hsa-miR-142-3p, hsa-miR-4470, hsa-miR-6831-5p, hsa-miR-556-5p, hsa-miR-4709-5p, hsa-miR-6783-5p, hsa-miR-30a-3p, hsa-miR-769-3p, hsa-miR-196a-5p, hsa-miR-1226-3p, hsa-miR-5002-5p, hsa-miR-181c-3p, hsa-miR-26b-5p, hsa-miR-1-3p, hsa-miR-126-3p, hsa-miR-6865-3p, hsa-miR-204-3p, hsa-miR-1184, hsa-let-7c-3p,
hsa-miR-607, hsa-miR-6782-5p, hsa-miR-223-5p, hsa-miR-1249-5p, hsa-miR-181c-5p, hsa-miR-30e-3p, hsa-miR-6515-5p, hsa-miR-6880-5p, hsa-miR-182-5p, hsa-miR-1238-3p, hsa-miR-1200, hsa-miR-431-5p, hsa-miR-1976, hsa-miR-320a-3p, hsa-miR-548ay-3p, hsa-miR-6068, hsa-miR-204-5p, hsa-miR-3124-3p, hsa-miR-323a-5p, hsa-miR-548aj-5p, hsa-miR-548aw, hsa-miR-548ah-5p, hsa-miR-106b-5p, hsa-miR-1285-3p, hsa-miR-132-3p,
hsa-miR-376c-3p, hsa-miR-7977, hsa-miR-148b-3p, hsa-miR-4276, hsa-miR-26a-5p, hsa-miR-6738-5p, hsa-miR-7978, hsa-miR-7847-3p, hsa-miR-4517, hsa-miR-32-5p, hsa-miR-1343-3p, hsa-miR-6733-5p, hsa-miR-505-3p, hsa-miR-152-3p, hsa-miR-346, hsa-miR-18a-3p, hsa-miR-661, hsa-miR-6849-3p, hsa-miR-4528, hsa-miR-363-5p, hsa-miR-1264, hsa-miR-25-3p, hsa-miR-4789-3p, hsa-miR-4639-5p, hsa-miR-202-5p,
hsa-miR-30d-3p, hsa-miR-1307-3p, hsa-miR-548aj-3p, hsa-miR-4651, hsa-miR-148a-3p, hsa-miR-466, hsa-miR-652-3p, hsa-miR-512-3p, hsa-miR-612, hsa-miR-122-5p, hsa-miR-548j-3p, hsa-miR-96-5p, hsa-let-7c-5p, hsa-miR-16-2-3p, hsa-miR-15a-5p, hsa-let-7f-5p, hsa-miR-6856-3p, hsa-let-7f-2-3p, hsa-miR-98-5p, hsa-miR-1271-5p, hsa-miR-6887-3p, hsa-miR-3671, hsa-miR-6845-3p, hsa-miR-6745, hsa-miR-4662a-3p,
hsa-miR-3681-3p, hsa-miR-196b-5p, hsa-miR-218-5p, hsa-miR-5195-5p, hsa-miR-509-3-5p, hsa-miR-423-5p, hsa-miR-509-5p, hsa-miR-548x-3p, hsa-miR-136-3p, hsa-miR-6812-5p, hsa-miR-4664-5p, hsa-miR-876-3p, hsa-miR-548g-5p, hsa-miR-4471, hsa-miR-335-3p, hsa-miR-4267, hsa-let-7g-5p, hsa-miR-27b-3p, hsa-miR-8083, hsa-miR-939-3p, hsa-miR-6742-3p, hsa-miR-548q, hsa-miR-1252-5p, hsa-miR-3664-5p

microRNA set: endothelial cell activation (GO:0042118)
